Panel: Metabolic Disorders Superpanel (part 1 of 6)
Species: Homo sapiens
Database: PanelApp Australia gene panels (green: diagnostic grade; amber: borderline; red: low evidence)
Parent terms: is a Metabolic disorders

Genes on the panel (1182):
- A4GALT: green, (biallelic; A4GALT-congenital disorder of glycosylation MONDO:0100587) PMID:12823750 PMID:15142124
- AARS2 (alanyl-tRNA synthetase 2, mitochondrial): green, (biallelic; Combined oxidative phosphorylation deficiency 8 MIM#614096; Leukoencephalopathy, progressive, with ovarian failure MIM#615889) PMID:30706699 PMID:27839525
- AASS: green, (biallelic; hyperlysinemia MONDO:0009388) PMID:23890588 PMID:10775527 | amber, (biallelic; Hyperlysinemia, MIM# 238700) PMID:23570448
- ABAT: green, (biallelic; mtDNA depletion syndrome (MDS)) PMID:25738457 PMID:27903293; (biallelic; GABA-transaminase deficiency, MIM# 613163) PMID:28411234 PMID:27596361
- ABCA1: green, (both monoallelic and biallelic; Tangier disease, MIM# 205400; HDL deficiency, familial, 1, MIM# 604091) PMID:10431237 PMID:10431236
- ABCB11 (ATP binding cassette subfamily B member 11): green, (biallelic; progressive familial intrahepatic cholestasis type 2 MONDO:0011156; Disorders of bile acid metabolism) PMID:9806540; (biallelic; Cholestasis, progressive familial intrahepatic 2 MIM#601847; disorder of bile acid metabolism) PMID:9806540
- ABCB4: green, (biallelic; Progressive familial intrahepatic cholestasis type 3, MONDO:0011214); (biallelic; Disorders of bile acid metabolism; progressive familial intrahepatic cholestasis type 3 MONDO:0011214) PMID:8666348
- ABCB6: red, (monoallelic; familial pseudohyperkalemia MONDO:0012204; Disorders of heme synthesis and porphyrias) PMID:24947683
- ABCB7: green, (x-linked; 301310 Anemia, sideroblastic, with ataxia) PMID:10196363 PMID:30401706; (x-linked; Anaemia, sideroblastic, with ataxia, MIM# 301310) PMID:10196363 PMID:10196363
- ABCC2: green, (biallelic; Disorders of haem degradation and bilirubin metabolism; Dubin-Johnson syndrome MONDO:0009380)
- ABCC6: green, (biallelic) PMID:28102862 PMID:11536079
- ABCC8: green, (both monoallelic and biallelic; Maturity-onset diabetes of the young, type 12, MIM# 621196; permanent neonatal diabetes mellitus MONDO:0100164) PMID:21054355 PMID:32027066
- ABCD1: green, (x-linked; adrenoleukodystrophy (MONDO:0018544)) PMID:15811009 PMID:8651290
- ABCD3: red, (biallelic; Bile acid synthesis defect, congenital, 5 (MIM#616278)) PMID:25168382
- ABCD4: green, (biallelic; Methylmalonic aciduria and homocystinuria, cblJ type	MIM#614857; disorder of vitamin B12 metabolism) PMID:22922874 PMID:31113616
- ABCG5: green, (biallelic; Sitosterolaemia 2, MIM# 618666)
- ABCG8: green, (biallelic; Sitosterolemia)
- ABHD12: green, (biallelic; Polyneuropathy, hearing loss, ataxia, retinitis pigmentosa, and cataract MIM#612674; disorder of of endocannabinoid metabolism) PMID:20797687
- ABHD5: green, (biallelic; Chanarin-Dorfman syndrome MIM#275630; neutral lipid storage disease with ichthyosis) PMID:30795549
- ACAD8: green, (biallelic; isobutyryl-CoA dehydrogenase deficiency MONDO:0012648) PMID:29152456 PMID:34544473
- ACAD9: green, (biallelic; Mitochondrial complex I deficiency, nuclear type 20 MIM#611126) PMID:30025539; (biallelic; Mitochondrial complex I deficiency, nuclear type 20, MIM# 611126)
- ACADL (acyl-CoA dehydrogenase long chain): red, (biallelic; Long chain acyl-CoA dehydrogenase deficiency MONDO:0020531) PMID:24591516 PMID:31399326
- ACADM: green, (biallelic; Acyl-CoA dehydrogenase, medium chain, deficiency of, MIM# 201450); (biallelic; Acyl-CoA dehydrogenase, medium chain, deficiency of MIM#201450) PMID:25778941 PMID:1972503; (biallelic; Acyl-CoA dehydrogenase, medium chain, deficiency of	201450)
- ACADS (acyl-CoA dehydrogenase short chain): amber, (biallelic; Acyl-CoA dehydrogenase, short-chain, deficiency of, MIM# 201470; MONDO:0008722) PMID:25778941 PMID:2808706; (biallelic; Acyl-CoA dehydrogenase, short-chain, deficiency of, MIM# 201470; MONDO:0008722)
- ACADSB: green, (biallelic; 2-methylbutyrylglycinuria MIM#610006) PMID:11013134 PMID:17945527; (biallelic; 2-methylbutyryl-CoA dehydrogenase deficiency MONDO:0012392) PMID:25778941 PMID:17945527; (biallelic; 2-methylbutyrylglycinuria MIM#610006) PMID:25778941 PMID:17945527
- ACADVL: green, (biallelic; VLCAD deficiency	201475); (biallelic; VLCAD deficiency, MIM# 201475); (biallelic; VLCAD deficiency MIM#201475) PMID:25778941 PMID:8845838
- ACAT1: green, (biallelic; Alpha-methylacetoacetic aciduria	MIM#203750) PMID:31268215 PMID:25778941; (biallelic; Alpha-methylacetoacetic aciduria, MIM#203750; Deficiency of acetyl-CoA acetyltransferase) PMID:17236799 PMID:1715688; (biallelic; beta-ketothiolase deficiency MONDO:0008760) PMID:29152456
- ACBD5: green, (biallelic; Retinal dystrophy with leukodystrophy (MIM#618863)) PMID:27799409 PMID:23105016
- ACO2: green, (both monoallelic and biallelic (but biallelic mutations cause a more severe disease form); Infantile cerebellar-retinal degeneration, MIM#614559; Optic atrophy 9, MIM# 616289) PMID:22405087 PMID:25351951
- ACOX1: green, (biallelic; Peroxisomal acyl-CoA oxidase deficiency, MIM# 264470)
- ACOX2: green, (biallelic; Bile acid synthesis defect, congenital, 6, 617308) PMID:27647924 PMID:27884763
- ACSF3: green, (biallelic; combined malonic and methylmalonic acidemia MONDO:0013661) | amber, (biallelic; Combined malonic and methylmalonic aciduria MIM#614265) PMID:21841779 PMID:30740739
- ACSL5: red, (biallelic; Diarrhoea 13, MIM# 	620357)
- ACY1: green, (biallelic; aminoacylase 1 deficiency MONDO:0012368) PMID:4997716 PMID:24117009; (biallelic; Aminoacylase 1 deficiency MIM#609924; disorder of amino acid metabolism) PMID:16465618 PMID:17562838
- ADA: green, (biallelic; Severe combined immunodeficiency due to ADA deficiency MIM#102700; Adenosine deaminase deficiency, partial MIM#102700) PMID:3684597 PMID:3475710; (biallelic; Adenosine deaminase deficiency, partial MIM#102700; Severe combined immunodeficiency due to ADA deficiency MIM#102700) PMID:3475710 PMID:3684597
- ADA2 (adenosine deaminase 2): green, (biallelic; Disorders of purine metabolism; Deficiency of adenosine deaminase 2 MONDO:0100317) PMID:24552284 PMID:35095905
- ADAR: green, (biallelic; Disorders of ectonucleotide and nucleic acid metabolism; Aicardi-Goutieres syndrome MONDO:0018866) PMID:29221912 PMID:23001123
- ADK: green, (biallelic; adenosine kinase deficiency MONDO:0100255) PMID:21963049 PMID:26642971
- ADRA2A: red, (monoallelic; Lipodystrophy, familial partial, type 8, OMIM #620679) PMID:27376152
- ADSL: green, (biallelic; Adenylosuccinase deficiency MIM#103050; disorder of purine metabolism) PMID:1302001 PMID:22180458; (biallelic; disorder of purine metabolism; Adenylosuccinase deficiency MIM#103050) PMID:1302001 PMID:22180458
- AFG2A: green, (biallelic; Epilepsy, hearing loss, and mental retardation syndrome MIM#616577) PMID:30009132 PMID:29343804
- AFG3L2: green, (both monoallelic and biallelic; Spastic ataxia 5, autosomal recessive (MIM#614487); Spinocerebellar ataxia 28 (MIM#610246)) PMID:29181157 PMID:26539208
- AGA: green, (biallelic; Aspartylglucosaminuria, MIM# 208400; MONDO:0008830) PMID:1703489 PMID:1904874; (biallelic; Canavan disease MONDO:0010079)
- AGK: green, (biallelic; Sengers syndrome, MIM#212350; Cataract 38 MIM#614691) PMID:22415731 PMID:25208612
- AGL: green, (biallelic; Glycogen storage disease IIIa and IIIb, MIM# 232400)
- AGPAT2: green, (biallelic; congenital generalized lipodystrophy type 1 MONDO:0012071) PMID:33651552 PMID:30296183
- AGPS: green, (unknown) | red, (biallelic; Lipodystrophy, congenital generalized, type 1, 608594)
- AGXT: green, (unknown)
- AGXT2: red, (biallelic; Beta-aminoisobutyric acid, urinary excretion of MIM#210100) PMID:21572414
- AHCY: green, (biallelic; hypermethioninemia with deficiency of S-adenosylhomocysteine hydrolase MONDO:0013404) PMID:13641268 PMID:15024124; (biallelic; Hypermethioninemia with deficiency of S-adenosylhomocysteine hydrolase MIM#613752; disorder of methionine metabolism) PMID:28779239 PMID:26095522
- AICDA: green, (biallelic; hyper-IgM syndrome type 2 MONDO:0011528; Disorders of ectonucleotide and nucleic acid metabolism) PMID:10373455 PMID:21700883
- AIFM1: green, (x-linked; Combined oxidative phosphorylation deficiency 6, 300816; Cowchock syndrome, 310490)
- AIRE: green, (both monoallelic and biallelic; Autoimmune polyendocrinopathy syndrome , type I, with or without reversible metaphyseal dysplasia, MIM#240300)
- AK1: green, (biallelic; hemolytic anemia due to adenylate kinase deficiency MONDO:0012967; Disorders of purine metabolism) PMID:2542324 PMID:34321014
- AK2: green, (biallelic; reticular dysgenesis MONDO:0009973; Disorders of purine metabolism) PMID:19043417 PMID:19043416
- AKR1D1: green, (biallelic; Bile acid synthesis defect, congenital, 2 MIM#235555; disorder of bile acid metabolism) PMID:12970144 PMID:20522910
- AKT2: red, (monoallelic; Diabetes mellitus, type II, 125853) PMID:17576055 PMID:15166380
- ALAD: green, (biallelic; Porphyria, acute hepatic 612740; {Lead poisoning, susceptibility to} 612740) PMID:16343966 PMID:30724374
- ALAS2: green, (x-linked; 300752 Protoporphyria, erythropoietic, X-linked; Sideroblastic anaemia - increased serum ferritin) PMID:24003969 PMID:30401706; (x-linked; Protoporphyria, erythropoietic, X-linked, 300752; Anemia, sideroblastic, X-linked, 300751)
- ALDH18A1: green, (both monoallelic and biallelic; Cutis laxa, autosomal recessive, type IIIA MIM#219150; Spastic paraplegia 9A, autosomal dominant MIM#601162) PMID:32221810 PMID:11092761; (both monoallelic and biallelic; P5CS deficiency MONDO:0100126) PMID:32017139 PMID:26026163; (biallelic; Cutis laxa, autosomal recessive, type IIIA (Delta-1-pyrroline 5 carboxylic acid synthetase deficiency) 219150) PMID:24767728 PMID:11092761
- ALDH1A3: red, (biallelic; Isolated microphthalmia 8 MONDO:0014050; Other disorders of vitamin metabolism)
- ALDH3A2: green, (biallelic; Sjogren-Larsson syndrome MIM#270200; disorder of lipid metabolism) PMID:8528251 PMID:31273323
- ALDH4A1: green, (biallelic; hyperprolinemia type 2 MONDO:0009401) PMID:2624476 PMID:13835167; (biallelic; Hyperprolinemia, type II MIM#239510; disorders of ornithine or proline metabolism) PMID:9700195 PMID:31884946
- ALDH5A1: green, (biallelic; Succinic semialdehyde dehydrogenase deficiency MIM#271980; disorder of neurotransmitter metabolism) PMID:9683595 PMID:14635103; (biallelic; Succinic semialdehyde dehydrogenase deficiency, MIM# 271980) PMID:9683595 PMID:14635103
- ALDH6A1: green, (biallelic; methylmalonate semialdehyde dehydrogenase deficiency MONDO:0013579) PMID:29152456 PMID:32151545; (biallelic; Methylmalonate semialdehyde dehydrogenase deficiency MIM#614105; disorder of valine and pyrimidine metabolism) PMID:32151545 PMID:10947204
- ALDH7A1 (aldehyde dehydrogenase 7 family member A1): green, (biallelic; Epilepsy, pyridoxine-dependent MM#266100; disorder of lysine metabolism) PMID:16491085 PMID:17068770; (biallelic; Epilepsy, pyridoxine-dependent, MIM# 266100); (biallelic; pyridoxine-dependent epilepsy MONDO:0009945) PMID:19142996 PMID:16491085
- ALDOA: green, (biallelic; Glycogen storage disease XII , MIM#611881) PMID:7331996 PMID:8598869
- ALDOB: green, (biallelic; Fructose intolerance, hereditary, MIM# 229600) | red, (biallelic; Fructose intolerance, hereditary, MIM# 229600)
- ALG1: green, (biallelic; Congenital disorder of glycosylation, type Ik	608540) PMID:26931382
- ALG10: red, (biallelic; Congenital disorder of glycosylation, MONDO:0015286, ALG10-related) PMID:33798445
- ALG11: green, (biallelic; Congenital disorder of glycosylation, type Ip, MIM#	613661) PMID:30676690
- ALG12: green, (biallelic; Congenital disorder of glycosylation, type Ig	607143) PMID:31481313
- ALG13: green, (x-linked; Congenital disorder of glycosylation, type Is (MIM# 300884)) PMID:22492991 PMID:28887793
- ALG14: green, (biallelic; Myasthenic syndrome, congenital, 15, without tubular aggregates 616227; Intellectual developmental disorder with epilepsy, behavioral abnormalities, and coarse )
- ALG2: green, (biallelic; Congenital disorder of glycosylation, type Ii (MIM# 607906)) PMID:12684507 PMID:23404334
- ALG3: green, (biallelic; Congenital disorder of glycosylation, type Id, MIM# 601110) PMID:31067009
- ALG6 (ALG6 alpha-1,3-glucosyltransferase): green, (biallelic; Congenital disorder of glycosylation, type Ic (MIM#603147)) PMID:10914684 PMID:27498540
- ALG8: green, (biallelic; Congenital disorder of glycosylation, type Ih, MIM# 608104) PMID:26066342
- ALG9: green, (biallelic; Congenital disorder of glycosylation, type Il, MIM#608776; Gillessen-Kaesbach-Nishimura syndrome, MIM# 263210) PMID:28932688 PMID:25966638
- ALMS1: green, (biallelic; Alstrom syndrome MONDO:0008763) PMID:11941369 PMID:17594715; (biallelic; Alstrom syndrome)
- ALPL: green, (both monoallelic and biallelic; Hypophosphatasia; disorder of bone metabolism) PMID:3174660 PMID:1409720 | red, (both monoallelic and biallelic; disorder of bone metabolism; Hypophosphatasia); (both monoallelic and biallelic; Hypophosphatasia)
- AMACR: green, (unknown); (biallelic; Bile acid synthesis defect, congenital, 4, MIM# 214950; Alpha-methylacyl-CoA racemase deficiency, MIM# 614307) PMID:35641312 PMID:35428665
- AMN: green, (biallelic; Imerslund-Grasbeck syndrome 2 MIM#618882; Disorders of cobalamin absorption, transport and metabolism) PMID:12590260 PMID:27604308
- AMPD1: red, (biallelic; adenosine monophosphate deaminase deficiency MONDO:0013028) PMID:27296017 PMID:21343608
- AMPD2: green, (biallelic; pontocerebellar hypoplasia type 9 MONDO:0014351; Disorders of purine metabolism) PMID:27066553 PMID:23911318
- AMPD3: red, (biallelic; adenosine monophosphate deaminase deficiency MONDO:0013028) PMID:8004104 PMID:24940686
- AMT: green, (biallelic; glycine encephalopathy MONDO:0011612) PMID:27362913 PMID:8005589; (biallelic; Glycine encephalopathy MIM#605899; disorder of glycine metabolism) PMID:8188235 PMID:10873393
- ANGPTL3 (angiopoietin like 3): green, (biallelic; Hypobetalipoproteinemia, familial, 2 MIM#605019) PMID:23150577 PMID:20942659
- AP1S1: green, (biallelic; MEDNIK syndrome MONDO:0012251; Disorders of copper metabolism) PMID:31399000
- AP5B1: green, (biallelic; Hereditary macular dystrophy MONDO:0020242, AP-5 complex-related) PMID:40081374
- AP5M1: green, (biallelic; Hereditary macular dystrophy MONDO:0020242, AP-5 complex-related) PMID:40081374
- AP5Z1: green, (biallelic; Disorders of autophagy; hereditary spastic paraplegia MONDO:0019064) PMID:26085577 PMID:29884839
- APOA1: green, (both monoallelic and biallelic; Hypoalphalipoproteinaemia, primary, 2, intermediate, MIM# 619836) PMID:16023124
- APOA5: green, (both monoallelic and biallelic; Hyperchylomicronemia)
- APOB: green, (both monoallelic and biallelic; Hypobetalipoproteinemia, Hypercholesterolemia)
- APOC2: green, (biallelic; Hyperlipoproteinemia, type Ib	MIM#207750) PMID:26044956
- APOC3: red, (monoallelic; Apolipoprotein C-III deficiency MIM#614028)
- APOE: green, (both monoallelic and biallelic; Sea-blue histiocyte disease, Dysbetalipoproteinemia, familial (Hyperlipoproteinemia), Lipoprotein glomerulopathy)
- APOO: amber, (x-linked; Mitochondrial disease, MONDO:0044970, APOO-related; Developmental delay) PMID:32439808 PMID:37649161
- APPL1: red, (monoallelic; {Maturity-onset diabetes of the young, type 14}, 616511; Diabetes) PMID:26073777 PMID:36208030
- APRT: green, (biallelic; adenine phosphoribosyltransferase deficiency MONDO:0013869; Disorders of purine metabolism) PMID:7915931 PMID:2227934
- APTX: green, (biallelic; Ataxia, early-onset, with oculomotor apraxia and hypoalbuminemia MIM#208920) PMID:30986824 PMID:26256098
- ARG1: green, (biallelic; Argininemia 207800); (biallelic; hyperargininemia MONDO:0008814) PMID:16747805 PMID:23859858; (biallelic; Argininemia MIM#207800; Urea cycle disorders and inherited hyperammonaemias) PMID:2365823 PMID:1598908
- ARHGEF9: red, (x-linked; Epileptic encephalopathy, early infantile, 8, MIM# 300607) PMID:31942680 PMID:30048823
- ARSA: green, (biallelic; Metachromatic leukodystrophy, MIM# 250100; MONDO:0009591)
- ARSB: green, (biallelic; Mucopolysaccharidosis type VI (Maroteaux-Lamy), MIM# 253200; MONDO:0009661) PMID:11668612
- ARSK (arylsulfatase family member K): green, (biallelic; Mucopolysaccharidosis MONDO:0019249, ARSK-related) PMID:34916232 PMID:32856704
- ARSL (arylsulfatase L): green, (x-linked; Chondrodysplasia punctata, X-linked recessive (MIM#302950)) PMID:23470839
- ASAH1: green, (biallelic; Farber lipogranulomatosis, MIM# 228000)
- ASL: green, (biallelic; Argininosuccinic aciduria MIM#207900; Urea cycle disorders and inherited hyperammonaemias) PMID:2263616 PMID:12384776; (biallelic; Argininosuccinic aciduria	207900) PMID:2263616 PMID:12408190; (biallelic; argininosuccinic aciduria MONDO:0008815) PMID:2263616 PMID:17326097
- ASNS: green, (biallelic; congenital microcephaly - severe encephalopathy - progressive cerebral atrophy syndrome MONDO:0014258) PMID:29375865 PMID:25663424
- ASPA: green, (biallelic; Canavan disease MIM#271900; disorder of amino acid metabolism) PMID:8252036 PMID:8023850
- ASPNAT: red, (biallelic; N-acetylaspartate deficiency MONDO:0013549) PMID:19807691; (biallelic; N-acetylaspartate deficiency - MIM#614063) PMID:11310630 PMID:19807691
- ASS1 (argininosuccinate synthase 1): green, (biallelic; Citrullinemia	215700) PMID:2358466; (biallelic; citrullinemia type I MONDO:0008988) PMID:19006241; (biallelic; Citrullinemia MIM#215700; Urea cycle disorders and inherited hyperammonaemias) PMID:19006241
- ATAD3A: green, (both monoallelic and biallelic; Harel-Yoon syndrome, MIM# 617183; Pontocerebellar hypoplasia, hypotonia, and respiratory insufficiency syndrome, neonatal lethal (PHRINL SYNDROME), MIM# 618810) PMID:27640307 PMID:32004445
- ATIC: green, (biallelic; AICA-ribosiduria due to ATIC deficiency MIM#608688; disorders of purine metabolism) PMID:15114530 PMID:32557644
- ATP13A2 (ATPase cation transporting 13A2): green, (biallelic; Spastic paraplegia 78, autosomal recessive 617225) PMID:28137957 PMID:31996848
- ATP5F1A: green, (monoallelic; Mitochondrial complex V (ATP synthase) deficiency, nuclear type 4A (MIM#620358); Combined oxidative phosphorylation deficiency 22 616045) PMID:23599390 PMID:23596069
- ATP5F1B: amber, (monoallelic; Dystonia 38, susceptibility to, MIM# 621502; Hypermetabolism due to uncoupled mitochondrial oxidative phosphorylation 2, MIM# 620085) PMID:36860166 PMID:36239646
- ATP5F1D: amber, (biallelic; Mitochondrial complex V (ATP synthase) deficiency, MIM# 618120) PMID:29478781
- ATP5F1E (ATP synthase F1 subunit epsilon): green, (biallelic; Mitochondrial complex V (ATP synthase) deficiency, nuclear type 3 MIM#614053) PMID:20566710 PMID:27626380
- ATP5MC3: green, (monoallelic; Dystonia, early-onset, and/or spastic paraplegia, MIM#619681) PMID:34636445 PMID:34954817
- ATP5ME: amber, (biallelic; Mitochondrial disease (MONDO:0044970), ATP5ME-related) PMID:42403019
- ATP5MK: amber, (biallelic; Mitochondrial complex V (ATP synthase) deficiency, nuclear type 6 MIM#618683) PMID:29917077 PMID:30240627
- ATP5PB: red, (monoallelic; Hypermetabolism due to uncoupled mitochondrial oxidative phosphorylation-2 (HUMOP2), MIM#620085) PMID:36239646
- ATP5PO: green, (biallelic; Mitochondrial complex V (ATP synthase) deficiency, nuclear type 7, MIM# 620359) PMID:34954817 PMID:35621276
- ATP6AP1: green, (biallelic; immunodeficiency-47 (MIM# 	300972))
- ATP6AP2: green, (x-linked; Congenital disorder of glycosylation, type IIr, MIM# 301045) PMID:29127204 PMID:29388887
- ATP6V0A2: green, (biallelic; Cutis laxa, autosomal recessive, type IIA, MIM# 219200; Wrinkly skin syndrome, MIM#278250) PMID:29952037 PMID:22773132
- ATP7A: green, (x-linked; Menkes disease MIM#309400; Occipital horn syndrome MIM#304150) PMID:7842019 PMID:8981948; (x-linked; Disorders of copper metabolism; Menkes disease MONDO:0010651, occipital Horn Syndrome (OHS, OMIM #304150), X-linked distal spinal muscular atrophy-3 (SMAX3, OMI)
- ATP7B: green, (biallelic; 277900 WILSON DISEASE) PMID:24002824 PMID:18210110
- ATP8B1: green, (biallelic; progressive familial intrahepatic cholestasis type 1 MONDO:0008892; Disorders of bile acid metabolism) PMID:9500542; (biallelic; Cholestasis, progressive familial intrahepatic 1 MIM#211600; disorder of bile acid metabolism) PMID:9500542
- ATPAF2: red, (biallelic; Mitochondrial complex V (ATP synthase) deficiency, nuclear type 1, OMIM# 604273) PMID:14757859
- AUH: green, (biallelic; 3-methylglutaconic aciduria type 1 MONDO:0009610) PMID:29152456 PMID:12434311; (biallelic; 3-methylglutaconic aciduria, type I	250950)
- B3GALNT2: green, (biallelic; Muscular dystrophy-dystroglycanopathy (congenital with brain and eye anomalies, type A, 11, MIM# 615181; MONDO:0014071) PMID:23453667 PMID:33290285
- B3GALT6: green, (biallelic; Al-Gazali syndrome, MIM# 609465; Ehlers-Danlos syndrome, spondylodysplastic type, 2, MIM# 615349, MONDO:0014139) PMID:25149931 PMID:29443383
- B3GAT3 (beta-1,3-glucuronyltransferase 3): green, (biallelic; Multiple joint dislocations, short stature, craniofacial dysmorphism, with or without congenital heart defects, MIM# 245600) PMID:26754439 PMID:31988067
- B3GLCT: green, (biallelic; Peters-plus syndrome (MIM# 261540)) PMID:18199743 PMID:16909395
- B4GALNT1: green, (biallelic; Spastic paraplegia 26, autosomal recessive (MIM #609195)) PMID:23746551 PMID:24103911
- B4GALT1: green, (unknown)
- B4GALT7: green, (biallelic; Ehlers-Danlos syndrome, spondylodysplastic type, 1, 130070) PMID:23956117 PMID:24755949
- BAAT: green, (biallelic; Bile acid conjugation defect 1, MIM# 619232; Hypercholanemia, familial MIM#607748) PMID:12704386 PMID:23415802
- BCAT2: green, (biallelic; hypervalinemia and hyperleucine-isoleucinemia MONDO:0100058) PMID:14755340 PMID:25653144
- BCKDHA: green, (biallelic; Maple syrup urine disease, type Ia	248600); (biallelic; maple syrup urine disease type 1A MONDO:0023691) PMID:29152456 PMID:34883003
- BCKDHB: green, (biallelic; maple syrup urine disease type 1B MONDO:0023692) PMID:29152456 PMID:34883003; (biallelic; Maple syrup urine disease, type Ib	248600)
- BCKDK: green, (biallelic; branched-chain keto acid dehydrogenase kinase deficiency MONDO:0013970) PMID:22956686 PMID:24449431
- BCO1 (beta-carotene oxygenase 1): red, (monoallelic; Other disorders of vitamin metabolism; hereditary hypercarotenemia and vitamin A deficiency MONDO:0007272) PMID:17951468
- BCS1L: green, (biallelic; Bjornstad syndrome, MIM# 262000; Leigh syndrome, MIM# 256000) PMID:26563427 PMID:24172246
- BLK: red, (monoallelic; Maturity-onset diabetes of the young, type 11, 613375; Maturity Onset Diabetes of the Young)
- BLM: green, (biallelic; Bloom Syndrome MIM# 210900; Short stature, dysmorphic facies) PMID:17407155 PMID:9285778
- BLVRA: amber, (both monoallelic and biallelic; Disorders of haem degradation and bilirubin metabolism; hyperbiliverdinemia MONDO:0013595)
- BMP6: amber, (monoallelic; {Iron overload, susceptibility to} 620121) PMID:26582087
- BOLA3: green, (biallelic; Multiple mitochondrial dysfunctions syndrome 2 with hyperglycinemia, MIM# 614299) PMID:30302924 PMID:29654549
- BORCS5: green, (biallelic; Neurodegeneration, infantile-onset, with optic atrophy and structural brain abnormalities 2, MIM# 621704) PMID:40385417 PMID:42012897
- BSCL2: green, (biallelic; congenital generalized lipodystrophy type 2 MONDO:0010020; diabetes mellitus MONDO:0005015) PMID:11479539 PMID:26239609
- BTD (biotinidase): green, (biallelic; Biotinidase deficiency MIM#253260; disorder of biotin metabolism) PMID:7550325
- C1QBP: green, (biallelic; Combined oxidative phosphorylation deficiency 33, MIM# 617713) PMID:28942965
- C2orf69 (chromosome 2 open reading frame 69): green, (biallelic; Combined oxidative phosphorylation deficiency-53 (COXPD53), MIM#619423) PMID:34038740 PMID:33945503
- CA5A: green, (biallelic; Hyperammonemia due to carbonic anhydrase VA deficiency, MIM#	615751); (biallelic; Hyperammonemia due to carbonic anhydrase VA deficiency	615751) PMID:24530203; (biallelic; hyperammonemic encephalopathy due to carbonic anhydrase VA deficiency MONDO:0014332) PMID:24530203 PMID:26913920
- CAD: green, (biallelic; Epileptic encephalopathy, early infantile, 50, MIM# 616457) PMID:25678555 PMID:29884839
- CAMLG: red, (biallelic; Congenital disorder of glycosylation type IIz, OMIM #: 620201)
- CARS2: green, (biallelic; Combined oxidative phosphorylation deficiency 27, MIM# 616672; MONDO:0014728) PMID:25361775 PMID:25787132
- CAT: green, (unknown)
- CAV1: green, (both monoallelic and biallelic; Congenital generalized lipodystrophy type 3, MONDO:0012923)
- CAVIN1: green, (biallelic; Lipodystrophy, congenital generalized, type 4, MIM# 613327; MONDO:0013225) PMID:19726876 PMID:20300641
- CBLIF: green, (biallelic; Intrinsic factor deficiency MIM#261000; Disorders of cobalamin absorption, transport and metabolism) PMID:27604308 PMID:14695536
- CBS: green, (biallelic; classic homocystinuria MONDO:0009352) PMID:20301697 PMID:18987302; (biallelic; Homocystinuria, B6-responsive and nonresponsive types MIM#236200; disorder of intracellular cobalamin metabolism) PMID:7967489
- CD320: amber, (biallelic; Methylmalonic acidemia due to transcobalamin receptor defect MONDO:0013341) PMID:27604308 PMID:29663633; (biallelic; Methylmalonic aciduria, transient, due to transcobalamin receptor defect MIM#613646; Disorders of cobalamin absorption, transport and metabolism) PMID:29663633 PMID:27604308
- CEL: green, (monoallelic; Diabetes and pancreatic exocrine dysfunction; Maturity-onset diabetes of the young, type VIII, 609812) PMID:24062244 PMID:21784842
- CELA2A: green, (monoallelic; abdominal obesity-metabolic syndrome 4 MONDO:0032837) PMID:31358993
- CEP89: amber, (biallelic; Mitochondrial complex IV deficiency) PMID:23575228
- CETP: amber, (both monoallelic and biallelic; Hyperalphalipoproteinemia MIM#143470; Disorders of high density lipoprotein metabolism) PMID:12070157 PMID:2586614
- CHCHD10: green, (monoallelic; Frontotemporal dementia and/or amyotrophic lateral sclerosis 2 615911; Spinal muscular atrophy, Jokela type 615048) PMID:24934289 PMID:25428574
- CHCHD2: green, (monoallelic; Parkinson disease 22, autosomal dominant MIM#616710) PMID:32068847 PMID:25662902
- CHCHD4 (coiled-coil-helix-coiled-coil-helix domain containing 4): red, (biallelic; Mitochondrial disease, MONDO:0044970, CHCHD4-related) PMID:41981912 PMID:26004228
- CHKB: green, (biallelic; Muscular dystrophy, congenital, megaconial type, MIM#	602541; Intellectual disability) PMID:21665002 PMID:23692895
- CHST14: green, (biallelic; Ehlers-Danlos syndrome, musculocontractural type 1, MIM# 601776) PMID:26373698
- CHST3: green, (biallelic; Spondyloepiphyseal dysplasia with congenital joint dislocations, MIM# 143095) PMID:18513679
- CHST6: green, (biallelic; Macular corneal dystrophy, MIM# 217800, MONDO:0009020) PMID:11818380 PMID:16207214
- CHST8: red, (biallelic; Peeling Skin Syndrome) PMID:22289416 PMID:28204496
- CHSY1: green, (biallelic; Temtamy preaxial brachydactyly syndrome, MIM# 605282, MONDO:0011533; CHSY1-CDG (Disorders of protein O-glycosylation, O-mannosylglycan synthesis deficiencies)) PMID:21129728 PMID:21129727
- CIAO1 (cytosolic iron-sulfur assembly component 1): green, (biallelic; Multiple mitochondrial dysfunctions syndrome 10, MIM#620960) PMID:38411040 PMID:38196629
- CIDEC: red, (biallelic; CIDEC-related familial partial lipodystrophy MONDO:0014098) PMID:20049731
- CISD2: green, (biallelic; Wolfram syndrome, MIM#2604928) PMID:10739754 PMID:17846994; (biallelic; Wolfram syndrome 2 MIM#604928) PMID:29237418 PMID:28335035
- CLCN6: green, (monoallelic; Benign partial epilepsy; febrile seizures) PMID:25794116 PMID:21107136
- CLCN7: amber, (monoallelic; Hypopigmentation, organomegaly, and delayed myelination and development, MIM# 618541) PMID:31155284
- CLDN10: green, (biallelic; Disorders of magnesium metabolism; HELIX syndrome MONDO:0060564) PMID:28686597
- CLDN16: green, (biallelic; Disorders of magnesium metabolism; renal hypomagnesemia 3 MONDO:0009550)
- CLDN19: green, (biallelic; Disorders of magnesium metabolism; renal hypomagnesemia 5 with ocular involvement MONDO:0009548)
- CLN3: green, (biallelic; Ceroid lipofuscinosis, neuronal, 3, MIM# 204200; MONDO:0008767) PMID:7553855
- CLN5: green, (biallelic; Ceroid lipofuscinosis, neuronal, 5, MIM# 256731; MONDO:0009745) PMID:20157158
- CLN6: green, (biallelic; Ceroid lipofuscinosis, neuronal, 6, MIM# 601780; Ceroid lipofuscinosis, neuronal, Kufs type, adult onset, MIM# 204300) PMID:11791207 PMID:11727201
- CLN8: green, (biallelic; Ceroid lipofuscinosis, neuronal, 8, MIM# 600143; Ceroid lipofuscinosis, neuronal, 8, Northern epilepsy variant, MIM# 610003) PMID:10508524 PMID:15024724
- CLPB: green, (both monoallelic and biallelic; 3-methylglutaconic aciduria, type VII, with cataracts, neurologic involvement and neutropaenia, MIM# 616271; 3-methylglutaconic aciduria, type VIIA, autosomal d) PMID:25597510 PMID:34140661; (both monoallelic and biallelic; 3-methylglutaconic aciduria with cataracts, neurologic involvement and neutropenia MONDO:0014561; 3-methylglutaconic aciduria, type VIIA, autosomal dominant, MI) PMID:29152456 PMID:25597510
- CLPP: green, (biallelic; Perrault syndrome 3, MIM# 614129) PMID:23541340 PMID:27087618
